viiia
Homo sapiens, Harmonizome dataset GeneRIF Biological Term Annotations

Set type: biological term
Association: gene-biological term associations from literature-supported statements describing functions of genes
Measurement: association by literature curation

Genes (9):
EGF F10 F5 F8 F8A1 F9 PLG PROC PROS1
